Organism: Xenopus tropicalis
Source: Gene Ontology annotations
Aspect: biological process
Evidence codes: IBA biological aspect of ancestor

Genes annotated directly (2):
- sack1d (scaffolding CK1 anchoring protein D): involved in, IBA
- pagr1 (PAXIP1 associated glutamate-rich protein 1): involved in, IBA

Further genes annotated to more specific terms (6):
ccnd1 ccndx ccne1 ccne2 mtbp ripply2

GO term: positive regulation of cell cycle G1/S phase transition
Any signaling pathway that activates or increases the activity of a cell cycle cyclin-dependent protein kinase to modulate the switch from G1 phase to S phase of the cell cycle.
Identifier: GO:1902808
Synonyms: up regulation of cell cycle G1/S phase transition; up-regulation of cell cycle G1/S phase transition; upregulation of cell cycle G1/S phase transition
Parent terms: is a positive regulation of cell cycle phase transition; is a regulation of cell cycle G1/S phase transition
Regulates: positively regulates cell cycle G1/S phase transition
Child terms with annotated genes: positive regulation of G1/S transition of mitotic cell cycle (6)
